Phenotype: abnormal nasal bone morphology
Species: Mus musculus
Database: Mouse Genome Informatics, Mammalian Phenotype annotations of single-gene genotypes
Description: any structural anomaly of either of two rectangular bone plates forming the bridge of the nose
Identifier: MP:0000102
Parent terms: is a abnormal nose morphology; is a abnormal viscerocranium morphology
Child terms with annotated genes: small nasal bone (51); absent nasal bone (5); enlarged nasal bone (7)

Genes whose perturbation gives this phenotype (31):
- Ankrd11 (ankyrin repeat domain 11): Ankrd11<Yod>/Ankrd11<+> PMID:17986521
- B3glct (beta-3-glucosyltransferase): B3glct<tm1b(KOMP)Wtsi>/B3glct<tm1b(KOMP)Wtsi> PMID:31600785; B3glct<tm1.2Nari>/B3glct<tm1.2Nari> PMID:31600785
- Cdo1 (cysteine dioxygenase 1, cytosolic): Cdo1<tm1.1Mhst>/Cdo1<tm1.1Mhst> PMID:21693692
- Col11a2 (collagen, type XI, alpha 2): Col11a2<tm1Mne>/Col11a2<tm1Mne> PMID:11668593
- Crkl (Crk like proto-oncogene, adaptor protein): Crkl<tm1Imo>/Crkl<tm1Imo> PMID:11242111
- Ddr2 (discoidin domain receptor family, member 2): Ddr2<tm1Kln>/Ddr2<tm1Kln> PMID:17658952
- Dlx5 (distal-less homeobox 5): Dlx5<tm1Jlr>/Dlx5<tm1Jlr> PMID:10433912; Dlx5/Dlx6<tm1Levi>/Dlx5/Dlx6<tm1Levi> PMID:12434331
- Dlx6 (distal-less homeobox 6): Dlx5/Dlx6<tm1Levi>/Dlx5/Dlx6<tm1Levi> PMID:12434331
- Dnmt3b (DNA methyltransferase 3B): Dnmt3b<tm6Enl>/Dnmt3b<tm7Enl> PMID:16501171
- Ehmt1 (euchromatic histone methyltransferase 1): Ehmt1<tm1Bzhu>/Ehmt1<tm1Bzhu> PMID:25637356
- Fbln1 (fibulin 1): Fbln1<Gt(XST011)Byg>/Fbln1<Gt(XST011)Byg> PMID:18538758
- Fgfr2 (fibroblast growth factor receptor 2): Fgfr2<tm4Lni>/Fgfr2<tm4Lni> PMID:15316116
- Frem1 (Fras1 related extracellular matrix protein 1): Frem1<bat>/Frem1<bat> PMID:21931569
- Hbs1l (Hbs1-like (S. cerevisiae)): Hbs1l<tm1a(KOMP)Wtsi>/Hbs1l<tm1a(KOMP)Wtsi> PMID:30707697
- Hcfc1 (host cell factor C1): Hcfc1<em1Poche>/Y PMID:35013307
- Mbd5 (methyl-CpG binding domain protein 5): Mbd5<Gt(Ayu21-B205)Imeg>/Mbd5<+> PMID:25001218
- Mettl5 (methyltransferase 5, N6-adenosine): Mettl5<em1Schne>/Mettl5<em1Schne> PMID:32217665
- Pax6 (paired box 6): Pax6<Sey>/Pax6<Sey> PMID:3794606
- Pdgfra (platelet derived growth factor receptor, alpha polypeptide): Pdgfra<tm2Sor>/Pdgfra<tm2Sor> PMID:9226440; Pdgfra<tm1Sor>/Pdgfra<tm1Sor> PMID:9226440
- Prdm16 (PR domain containing 16): Prdm16<csp1>/Prdm16<csp1> PMID:20007998
- Psip1 (PC4 and SFRS1 interacting protein 1): Psip1<Gt(betageo)1Hgs>/Psip1<Gt(betageo)1Hgs> PMID:16980622
- Rai1 (retinoic acid induced 1): Rai1<tm1Jrl>/Rai1<tm1Jrl> PMID:15746153; Rai1<tm1Jrl>/Rai1<+> PMID:15746153
- Ror2 (receptor tyrosine kinase-like orphan receptor 2): Ror2<tm1Anec>/Ror2<tm1Anec> PMID:18353862
- Rpl38 (ribosomal protein L38): Rpl38<Ts>/Rpl38<+> PMID:14779008
- Runx2 (runt related transcription factor 2): Runx2<tm1Ldq>/Runx2<tm1Ldq> PMID:15007057
- Sall4 (spalt like transcription factor 4): Sall4<tm1Brd>/Sall4<+> PMID:17216607
- Satb2 (special AT-rich sequence binding protein 2): Satb2<tm1Rug>/Satb2<tm1Rug> PMID:16751105
- Six1 (sine oculis-related homeobox 1): Six1<tm1Mair>/Six1<tm1Mair> PMID:12834866
- Slc10a7 (solute carrier family 10 (sodium/bile acid cotransporter family), member 7): Slc10a7<tm1a(EUCOMM)Hmgu>/Slc10a7<tm1a(EUCOMM)Hmgu> PMID:30082715
- Sp3 (trans-acting transcription factor 3): Sp3<tm1Sus>/Sp3<tm1Sus> PMID:11472836
- Tcof1 (treacle ribosome biogenesis factor 1): Tcof1<tm1Mjd>/Tcof1<+> PMID:16938878

Further genes annotated to more specific terms (43):
Tgif1, Dkk1, Ccd, Tfap2a, Gt(ROSA)26Sor, Rogdi, Wwp2, Tmem107, Tmco1, Ptcra, Tiparp, Gusb, Bmp5, Col2a1, Nell1, Baz1b, Alkbh1, sho, Nkd1, Chst11, Arid5b, Fgfr3, Schip1, Lztr1, Fgf9,
Crebbp, Prickle1, Mir140, Npr2, Prkra, Bey, Gja1, Ryk, Fgfr1, Bmp4, Hspg2, Msx1, Tmem94, Spry2, Phex, Gy, Brd4, Sh3pxd2b
